Organism: Homo sapiens
Source: ChEA3 tissue library, osteoblast
Content: genes co-expressed with the factor in samples of this tissue

Co-expressed genes (300):
ZNF444, PABPN1, DNAJC4, WBP1, TAF10, UBALD1, FAAP20, ZNF358, NME3, ZNF414, TRIR, MAP1LC3A, CHCHD10, PGLS, SPSB3, ABHD17A, NSUN5P2, EVA1B, INAFM1, TMEM216, CTU1, TLE5, HSF1, ING5, RAB24,
ISYNA1, GATD1, TMUB2, RING1, APBA3, CCS, WASHC1, NOP53, RRAS, UQCRFS1P1, NHERF2, INO80B, ALKBH6, ZNF579, PDLIM1, C8orf82, BAX, NPW, U2AF1L4, C1orf35, ATP5F1D, FIZ1, PPP1R35, IRF3, MAP2K7,
GYPC, NECAB3, INO80E, CDK11A, SELENOO, CITED4, KRT10, IP6K2, SHFL, ZNF768, SHISA4, CABYR, MARK4, FBXL15, KRTCAP2, TRMT2A, OLAH, OXA1L, CTC-260F20.3, TCEA2, MED15P9, QTRT1, TMEM42, TRABD, SHARPIN,
ANXA3, DECR2, MGARP, CICP27, UBE2J2, SERF2, SDR39U1, TBPL2, RPL13, RPS9, NR2F6, KLC4, JOSD2, INTS11, DOC2A, EIF3FP3, RPL28, CTD-2576F9.1, CCDC85B, MOV10L1, PSPN, NECTIN2, ABHD8, PRICKLE4, CMBL,
HMG20B, ATG4B, PHYHD1, PTOV1, FBXO44, AKAP8L, WDR97, ARMC12, C1orf122, SYNGR2, PDCD6, YPEL3, TMEM219, METTL21A, HSPB1, TRIP10, IFITM3, FZD2, DNM1, RHOD, TCEAL4, POLD4, UBXN11, TMUB1, RTL8A,
ZNF524, SNX22, DLG4, APOBEC3F, VPS28, OCEL1, SULT1C4, NAT9, MAP4K2, ZFTRAF1, CLASRP, ZNF219, ZDHHC24, TRAPPC1, COQ4, GET4, SUGP1, CDC34, IL32, FLOT1, CERS4, RAB11B, MPST, GPX1, ZNF76,
U2AF1, ANTKMT, RASGRP2, NME4, KIF5A, RELB, A1BG, HES4, TRIM56, JUND, YBX3, H1-10, APOE, WDR83, AUP1, NIT1, MED29, TJAP1, EIF3G, HIF3A, ATP6V0C, GPN2, PNPLA2, RNASEK, SPMIP8,
GNB5, SLC25A28, OXLD1, HSD11B1L, MED28, RP11-192H23.4, CIDECP1, KPTN, PIDD1, NFKBIE, EIF4BP7, AFMID, POLR3E, MPV17, CST3, ANKRD13D, GPS2, WRNIP1, RPL27A, SIPA1, PSORS1C1, RPS15, CHMP4B, IRF7, CDK10,
PCED1A, CD82, POLR2L, RPS28, DDRGK1, TMEM52B, ANKRD13C-DT, FOXO4, MRPL41, DHRS1, AB019441.29, SNRNP70, NAT14, FLT3LG, BEX3, ARAP3, RBCK1, SSPOP, RNF166, ETNK2, ZNF581, NICOL1, AC018755.16, LETMD1, RABAC1,
RGS14, TIMMDC1, DEAF1, ABTB1, SELENOM, USP43, PBX2, PIGQ, RPLP1, NPEPL1, POLL, ING4, TFEB, GGA1, RPUSD3, BBC3, NIPAL4, TSLIG3C, RPL18A, MPLKIP, SLC15A3, EIF3F, DYNLRB1, CZIB, CYBA,
ZNF428, ARHGEF25, RASSF7, DPH7, PIPSL, ZFPM1, SLX1A, VASH1, BBS5, PDE6B, BCRP2, SLC25A34, WASH7P, TMEM238, BICRA, DDX11L9, TMEM205, TP53I13, ZNF385A, GRAMD1A, PEX14, WASH6P, SGSM3, GADD45A, PCGF2,
MVB12A, SLC22A17, PLCD3, RPS26, AC073551.1, SUPT5H, DPH1, SNHG32, ITM2C, SLC2A4RG, TJP3, TPRN, TSSC2, TLCD2, SLC39A3, TPGS1, LBHD1, CLEC18A, HEXD, WNT9B, PHLDB3, RPL21, RCCD1, MYPOP, CTD-2192J16.22

Transcription factor: ZNF580 (zinc finger protein 580)
